KLHDC2 (Homo sapiens): relations recorded in curated interaction databases

KLHDC2 interacts with ACADL (BioGRID) [PMID 33961781]; AFAP1L1 (BioGRID) [PMID 33961781]; APEX1 (BioGRID) [PMID 28986522]; ARIH1 (IntAct/BioGRID) [PMID 27565346, 28514442, 33961781]; ATL2 (IntAct/BioGRID) [PMID 26496610]; BAP1 (BioGRID) [PMID 34591877]; BTRC (BIND) [PMID 12820959]; CCM2 (BioGRID) [PMID 33961781]; CCT2 (IntAct/BioGRID) [PMID 28514442, 33961781]; CCT3 (IntAct/BioGRID) [PMID 28514442]; CCT5 (IntAct/BioGRID) [PMID 28514442]; CCT6A (IntAct/BioGRID) [PMID 28514442]; CCT6B (IntAct/BioGRID) [PMID 28514442, 33961781]; CCZ1 (BioGRID) [PMID 28514442, 33961781]; CCZ1B (IntAct/BioGRID) [PMID 28514442, 33961781]; CHST15 (IntAct/BioGRID) [PMID 26496610]; CLCN2 (IntAct/BioGRID) [PMID 26496610]; COLEC11 (BioGRID) [PMID 26186194]; CUL2 (IntAct/BioGRID) [PMID 18187417, 21145461, 28514442, 33961781]; CUL5 (IntAct/BioGRID) [PMID 18187417, 21145461, 28514442, 33961781]; CYS1 (BioGRID) [PMID 33961781]; DCUN1D1 (IntAct/BioGRID) [PMID 21145461]; DDX19B (IntAct/BioGRID) [PMID 17353931]; DNAAF2 (IntAct/BioGRID) [PMID 28514442, 33961781]; DNAAF8 (IntAct/BioGRID) [PMID 28514442, 33961781].
KLHDC2 interacts with EEF1AKMT3 (BioGRID) [PMID 33961781]; ELOB (IntAct/BioGRID) [PMID 18187417, 28514442, 31253590, 33961781]; ELOC (IntAct/BioGRID) [PMID 18187417, 28514442, 33961781]; EZH2 (IntAct/BioGRID/HPRD) [PMID 16169070]; FAIM (IntAct/BioGRID) [PMID 28514442, 33961781]; FBLN5 (BioGRID) [PMID 33961781]; FEZ1 (IntAct/BioGRID) [PMID 28514442, 33961781]; FYCO1 (BioGRID) [PMID 33961781]; GCNT3 (BioGRID) [PMID 33961781]; GLMN (IntAct/BioGRID) [PMID 28514442, 33961781]; HNF4A (BIND) [PMID 14988562]; HNRNPD (IntAct/BioGRID) [PMID 26496610]; IPO9 (IntAct/BioGRID) [PMID 28514442, 33961781]; KLHL42 (IntAct/BioGRID) [PMID 28514442, 33961781]; MBD3L2 (BioGRID) [PMID 33961781]; MTFR2 (BioGRID) [PMID 26186194, 33961781]; NMD3 (IntAct/BioGRID) [PMID 28514442, 33961781]; NUDCD3 (IntAct/BioGRID) [PMID 25036637, 28514442, 33961781]; PFDN1 (IntAct/BioGRID) [PMID 28514442, 33961781]; PFDN2 (IntAct/BioGRID) [PMID 28514442, 33961781]; PFDN5 (IntAct/BioGRID) [PMID 28514442, 33961781]; PTOV1 (IntAct/BioGRID) [PMID 28514442, 33961781]; RAB2A (IntAct/BioGRID) [PMID 28514442, 33961781]; RBX1 (BioGRID) [PMID 33504946]; RNASEH2B (IntAct/BioGRID) [PMID 26496610].
KLHDC2 interacts with RNF169 (IntAct/BioGRID) [PMID 28514442, 33961781]; RSAD1 (IntAct/BioGRID) [PMID 28514442, 33961781]; SDHAF2 (IntAct/BioGRID) [PMID 26496610]; SELENOK (BioGRID) [PMID 30526872]; SELENOS (IntAct/BioGRID) [PMID 22119785, 28514442, 30526872, 33961781]; SFN (IntAct/BioGRID) [PMID 15778465]; SGTB (IntAct/BioGRID) [PMID 26496610]; SLC22A4 (BioGRID) [PMID 33961781]; SORT1 (IntAct/BioGRID) [PMID 26496610]; STRN4 (IntAct/BioGRID/HPRD) [PMID 16169070]; STUB1 (IntAct/BioGRID) [PMID 28514442]; SYDE1 (IntAct/BioGRID) [PMID 28514442, 33961781]; TCEAL1 (BioGRID) [PMID 33961781]; TENT5A (IntAct/BioGRID) [PMID 28514442]; TRIOBP (BioGRID) [PMID 33961781]; UBE2M (BioGRID) [PMID 28581483]; UBE3D (IntAct/BioGRID) [PMID 28514442, 33961781]; UBXN7 (IntAct/BioGRID) [PMID 18775313, 26389662]; USP1 (BioGRID) [PMID 30526872]; YWHAB (BioGRID) [PMID 35271311]; YWHAG (IntAct/BioGRID) [PMID 28514442, 33961781, 36931259]; YWHAH (IntAct/BioGRID) [PMID 36931259]; YWHAQ (IntAct/BioGRID) [PMID 36931259]; YWHAZ (BioGRID) [PMID 35271311].
KLHDC2 is in a complex with CUL2 (IntAct) [PMID 14681455, 22649776, 27222660, 29779948, 32627813]; ELOB (IntAct) [PMID 14681455, 22649776, 27222660, 29779948, 32627813]; ELOC (IntAct) [PMID 14681455, 22649776, 27222660, 29779948, 32627813]; RBX1 (IntAct) [PMID 14681455, 22649776, 27222660, 29779948, 32627813].